intellectual developmental disorder with dysmorphic facies and behavioral abnormalities
Caenorhabditis elegans, Alliance of Genome Resources disease annotations

An autosomal dominant intellectual developmental disorder that has material basis in heterozygous mutation in FBXO11 gene on chromosome 2p16.

Identifier: DOID:0061129
Synonyms: FBXO11-related NDD; FBXO11-related neurodevelopmental disorder; IDDFBA
Parent terms: is a autosomal dominant intellectual developmental disorder; is a syndrome; is a Facies
Evidence codes: IEA electronic annotation

Associated genes (2):
- fbxo-11.2 (UBR-type domain-containing protein): implicated via orthology, IEA based on FBXO11 (Hsa)
- dre-1 (F-box domain-containing protein;F-box protein dre-1): implicated via orthology, IEA based on FBXO11 (Hsa)
